Gene list: Segmental dystonia
Species: Homo sapiens
Database: Enrichr library DisGeNET
Set type: genes associated with a disease
Resource: https://www.disgenet.org

Genes (11):
ARSG, DYT13, GNAL, PRKRA, PRRT2, SGCE, THAP1, TOR1A, TOR1B, TUBB3, TUBB4A
